Set: nr0b1
Species: Homo sapiens
Database: Harmonizome dataset GeneRIF Biological Term Annotations
Description: nuclear receptor subfamily 0, group B, member 1. This gene encodes a protein that contains a DNA-binding domain. The encoded protein acts as a dominant-negative regulator of transcription which is mediated by the retinoic acid receptor. This protein also functions as an anti-testis gene by acting antagonistically to Sry. Mutations in this gene result in both X-linked congenital adrenal hypoplasia and hypogonadotropic hypogonadism. [provided by RefSeq, Jul 2008] (NCBI Entrez Gene Database, 190)
Set type: biological term
Association: gene-biological term associations from literature-supported statements describing functions of genes
Measurement: association by literature curation

Genes (4):
EWSR1, FLII, NR0B1, PPARG
